Rheaume et al.Nat Commun.12, Retina
Mus musculus, CellMarker 2.0

Cell Ontology: CL:0000740
Papers: Single cell transcriptome profiling of retinal ganglion cells identifies cellular subtypes. Nature communications 2018 (PMID 30018341)
Tissue: Retina
Condition: normal

Marker genes (2):
- Adgrl2 (adhesion G protein-coupled receptor L2): single-cell sequencing (PMID 30018341)
- Arhgap31 (Rho GTPase activating protein 31): single-cell sequencing (PMID 30018341)
